CEFTIBUTEN
Homo sapiens, Probes & Drugs

Targets (8):
- DACB: inhibitor; drug target
- MRDA: inhibitor; drug target
- DACA: inhibitor; drug target
- SLC15A2 (solute carrier family 15 member 2): cellular pActivity 4.05
- MRCA: inhibitor; drug target
- MRCB: inhibitor; drug target
- FTSI: inhibitor; drug target
- DACC: inhibitor; drug target
